# GAUGGAG

Organism: Homo sapiens
Source: miEAA, miRBase Seed family mature

microRNAs (2):
hsa-miR-4534, hsa-miR-8082
